Curated Gene Ontology annotations of one organism
Evidence codes: EXP inferred from experiment

A2-type glycerophospholipase activity (molecular function, GO:0004623)
- P0DUN1 (Basic myotoxic phospholipase A2 PhTX-II): enables, EXP PMID:25365526
- P0DUN2 (Basic phospholipase A2 Ph-TX1): enables, EXP PMID:21496495
- P0DUN0 (Acidic phospholipase A2 PhTX-III): enables, EXP PMID:29124136

extracellular region (cellular component, GO:0005576)
- P0DUN1: located in, EXP PMID:25365526
- P0DUN2: located in, EXP PMID:21496495
- P0DUN0: located in, EXP PMID:29124136

Organism: Bothrocophias hyoprora
